Organism: Danio rerio
Source: Alliance of Genome Resources disease annotations
Evidence codes: IEA electronic annotation

Associated genes (2):
- wt1a (WT1 transcription factor a): implicated via orthology, IEA based on WT1 (Hsa)
- wt1b (WT1 transcription factor b): implicated via orthology, IEA based on WT1 (Hsa)

Disease: Frasier syndrome
A syndrome that is characterized by gonadal dysgenesis, streak gonads, progressive focal segmental glomerulonephropathy and the development of urogenital cancers that is the result of mutation in the WT1 gene.
Identifier: DOID:0050438
Parent terms: is a autosomal dominant disease; is a syndrome; is a end stage renal disease; is a 46, XY Disorders of Sex Development
